Organism: Schizosaccharomyces pombe
Source: Gene Ontology annotations
Aspect: molecular function
Evidence codes: EXP inferred from experiment; IBA biological aspect of ancestor; IEA electronic annotation

Genes annotated directly (1):
- tmp1: enables, EXP PMID:1327149; IEA; IBA

GO term: dTMP kinase activity
Catalysis of the reaction: dTMP + ATP = dTDP + ADP.
Identifier: GO:0004798
Synonyms: thymidylate kinase activity
Parent terms: is a deoxynucleoside phosphate kinase activity, ATP as phosphate donor
